GRK7 (G protein-coupled receptor kinase 7)
Homo sapiens, KEA3, STRING.bind library

Content: physical partners from STRING

Interacting proteins (7):
ARR3, ARRB1, ARRB2, GRK1, GRK2, GRK3, PDE6D
